Transcription factor: MAFF (MAF bZIP transcription factor F) (part 1 of 3)
Species: Homo sapiens
Database: TFLink, small- and large-scale evidence

Targets (8920):
SNRNP70, NOC3L, SNAPC5, BAHD1, SNU13, USO1, ZNF668, SKIL, SRPX2, NR2C1, RBM33, ALCAM, FMN1, PPM1A, PRKCI, COX5A, SLC34A3, ZNF426, TLE5, SPRED1, SGK3, MRPS18B, SYTL2, CCDC148, FBXO41,
NSL1, DZANK1, CASP10, RAB24, TAF6, PABIR1, TCEAL9, ZNF554, NUTF2, RABGGTB, TMEM225, SLC68A1, BMERB1, MAML3, ZBTB37, ZNF839, PPIA, PUM3, HMGCR, TYW3, ABCF1, TRMT112, SUPT20H, PEX16, RAB7A,
BMS1, SLFN5, RAB21, BMP1, TTC39B, ARMCX3, ATAD2, C22orf23, ROBO1, HERC1, L3MBTL1, MTFR1, NMT1, POP7, PXT1, GDF5, SNF8, FOXH1, TIGD2, KRT39, CRACDL, CHCHD2, USP31, CP, CRTAM,
RBM15, PRIM1, ATF6B, PDE12, RTKN, TM4SF19, SRRM2, IBA57, GPBP1L1, RTRAF, RAF1, DNAH9, B3GALT4, EIF4H, GSDMB, METTL2B, HTR1D, TM9SF4, CRYAB, ZFC3H1, PIK3C2A, FARS2, RPGR, TPP2, HEMK2,
TCFL5, NEK10, CCNT1, RHOBTB2, C2, SDHAF1, INSIG2, CNOT11, ZRANB3, ZNF221, MYL12B, RDH13, ARIH1, TMEM203, DPH3, ZNF219, ACADVL, NDUFAF6, CSTPP1, SNX31, ATG5, ACO2, ECT2, CEP57, CYP4F3,
PDE7B, OR10X1, LAMTOR2, UBR4, WDR81, IRX5, LRP1B, LETMD1, ANKRD13C, POU2F1, TOMM7, WDR91, PHC3, RAP2C, TTC5, OLFM1, INO80, CERCAM, ERGIC1, ARAP2, MED26, EID1, BORCS8, ARL5B, MFAP5,
MIPEP, PEX11B, PFKFB1, B9D2, PUF60, TMEM212, ZNF678, TRUB2, LDAH, H3-3A, EEF1AKMT2, OR4K17, ZNF821, SLC16A1, PNPT1, TIMP1, ANKRD40, ARPC4-TTLL3, PLK3, LRRC26, KDELR2, PCBP4, TOP2B, CEBPZOS, C16orf95,
TBC1D2, SLCO3A1, CYTH4, DBI, AGMO, TRMO, DDX19A, ZFP62, CNNM2, GP6, ODAPH, RFX2, PINK1, STAG2, IKBKG, PITPNM1, CREG1, DCPS, TXNIP, PCDH12, PDS5B, DICER1, YBEY, ZFP2, SOCS6,
RAET1G, CD55, ARPC5, ZNF181, PDS5A, FAM114A2, HAPLN1, ZNF230, VANGL2, MTHFSD, ZBTB5, PHACTR2, TFEC, LRCH4, PLA1A, ECD, DDX42, APOLD1, DSN1, EDAR, RFWD3, MAST1, CHD1, DENND4C, ITGA10,
NCAPH, VPS9D1, RBMX2, FBXO44, PTCD1, NEIL2, RASD2, KRTAP22-1, ACVRL1, RMDN1, SP4, AVL9, NAP1L4, TRNAU1AP, COMMD6, TFEB, ENAH, VPS33B, CD248, LCTL, PPWD1, RNF19B, MANEA, HTR3D, AGTPBP1,
KRT10, MRPS7, ZNF33A, LITAFD, TSC22D4, FAM50B, TRAPPC5, ASCC1, MOSMO, SLC2A6, STK11IP, PTPN3, PEX5, LIM2, ZNF180, CENPP, TRIM47, ELL3, PGAM5, HNMT, MCAM, MUL1, WT1, ITPR2, STAR,
RIBC2, CEP131, DNAH6, NAP1L1, TCEAL8, ZNF304, CUL9, BCL11A, SLC7A8, ADPRM, MAPKAPK3, AANAT, SH3PXD2A, ARHGAP17, ZNF837, GPR146, PRELID3B, MSH5, INTS3, SLC20A1, PALMD, IPPK, TCTN2, TMEM218, NASP,
TSNAX, MRPL52, ENKD1, CCDC77, TPT1, RNF26, ERVK3-1, TMTC4, SLC1A1, UBB, HACD1, ABHD14A-ACY1, NEURL2, ARPC1A, MKLN1, MYOT, ANP32B, GLCE, SUCLG2, NSUN3, FAAP20, SEC24D, GFUS, GRIK4, HNRNPU,
HELB, EXOC6B, BLOC1S5, TCF25, ZNF562, LYAR, MISP, KRTAP4-7, TSPO2, HP1BP3, KRT8, WBP11, MARCOL, PLEKHG1, MYO18A, DAB2, RSAD1, SPACDR, MDH1, DUSP11, CRAT, FZD5, RIGI, CHRNA9, XPO5,
GALNT13, PHACTR4, RBM8A, NELFE, MOCS2, CNTN4, ERCC1, BFSP1, RBM48, ZNF790, PSMC2, FBXO48, PTPN7, MORN4, KCTD5, SLC25A11, PCSK7, KLHL7, COMMD2, DHX57, EXO1, BLOC1S4, AKIP1, MAGOH, DNMT3A,
PGM1, PPP1CA, C18orf32, LSM8, STBD1, MKS1, TMA7, ZNF692, SBNO1, UBE2QL1, ITGB8, ARHGEF2, UXS1, GART, TRAPPC2B, ST6GALNAC4, SSBP1, ABITRAM, ZNF337, BTG1, NAT8, ROR1, MEI1, PRIM2, HSBP1,
PDGFB, DCAF6, NDUFS3, WDR11, NMI, ZNF616, SREK1IP1, DHX16, CAP1, SCAMP3, TPRN, FERMT2, BLOC1S5-TXNDC5, CLK3, PNPLA6, HGS, PRKAR1A, MED19, DUSP12, TTLL11, SPRYD4, KHSRP, INTS9, BCL2L12, CTDNEP1,
GTPBP3, PLN, LASP1NB, TCF3, ELP3, EIF4A3, CDV3, FUT5, ZNF396, GBP6, PSMB7, PSMC1, TATDN3, PICALM, ODAD4, OR51B2, HELQ, RRAGA, ADA, AMDHD2, COPS3, GORAB, SERPINB5, AAMDC, GABRE,
RBM42, SRD5A1, VCPKMT, ALX3, RPP25, ANKRD52, RPS27A, PIP4K2C, MCRIP2, VDAC3, ITFG2, EIF3J, SNX18, ZNF256, WDR76, MYO1D, PF4, GPD1, XRCC2, DNAJC3, GABRQ, SIPA1L1, STAT2, FKBP8, RBFOX1,
MCM4, ADAMTS17, SNAPC3, SRPK2, SELL, GALNT16, HSPA13, NAE1, BSG, PGAP1, PIBF1, LMNA, NUP88, FOXP1, TMEM164, KSR2, UGP2, SNAPIN, MTBP, C1QTNF6, CNOT9, RIOK1, BCL3, YTHDF1, EMC6,
NF1, RHBDD3, LPCAT3, MOSPD1, PLAGL1, MAP3K21, SYS1, PHPT1, ARL4A, SORBS1, C3orf38, IGSF22, BICD2, AGPAT2, BCAP29, C1GALT1C1, TPD52L2, MIIP, NUDT1, TUFM, TMEM127, ZNF420, PLCG1, MOCS3, NDUFV1,
SAXO4, SYN1, GAST, RAB11B, TCIRG1, ZCCHC4, MYD88, CAVIN2, BUD13, SRGAP1, RPL26L1, CLDN25, PITPNC1, DNAJC30, BUB3, ZNF670-ZNF695, SRGAP2C, RAB1B, PAICS, DIAPH3, SPG11, RAB4A, FAM86C1P, CDC123, FAM228B,
ACAP3, MRE11, TMEM43, RANBP2, CYP4V2, ANKZF1, GMCL1, USP49, GTF2F1, RRP9, CDCA5, NCKAP5L, ARAF, MMP24OS, UQCRB, SKA1, ZNF581, HAX1, ACAD9, ZIC1, ABCF2, HSD17B11, ALDH1L1, AFAP1, ZSCAN20,
RAD21L1, RHOQ, HILPDA, DUSP21, TRIM32, P2RY6, GNL1, RAN, RBM22, FDX2, GPN2, SLC4A1AP, FZD1, LRRIQ1, TRIM67, SCRT2, TMEM278, BCL2L13, TMLHE, MYH10, PSMB6, CBLL1, CEACAM21, ZNF649, CNOT3,
OXCT1, MCCC2, CPA4, HIGD1A, SLC38A12, RYK, GOLT1B, TSPAN33, CHIC2, BCLAF1, SIM2, ZFP91-CNTF, YARS1, KMT5C, ATF4, KDELR1, WDR83OS, BMAL1, HARS1, NDUFAF1, PLPBP, PHB1, EPSTI1, JUNB, SLC24A1,
COX19, SAFB, HDAC5, TDO2, PSMC4, LPIN1, POLA2, MED12, ATXN2, KCTD7, ADORA2A, FKBPL, BNIP1, PIK3C3, TTC16, AP1M2, KHNYN, ARHGEF37, SEC24A, NBR1, CDIP1, MIB1, RALBP1, NDUFS8, MAPKAP1,
FAM218A, RWDD1, ARF6, GLIPR1, JPH3, REG4, PHRF1, PI4K2A, PCSK4, IL17B, FSHB, UTP3, SFPQ, TLCD4, LRRC40, FOXK2, RAB20, SLC41A2, SRI, ENKUR, TGFBR3, TRBV14, ZAR1L, CD300LG, FAM151B,
PDSS2, SLC12A8, GJA1, GPAT4, TP53, HADHB, HEMK1, PSMG3, GLOD4, TUSC1, SHC1, EPM2A, STRIP2, ZNF805, KLHL21, CCDC38, TAF1, USP15, CCDC117, TBCEL, FIS1, SETD3, PCSK1, STKLD1, DPH1,
H2BC21, NOL9, RHCE, CYB561D1, H2BC4, MTX2, SMAD1, SLC19A3, QSOX2, CDKAL1, LIN52, TMC8, FGFR4, DENND10, DHRS13, IQCH, RPL36A-HNRNPH2, FAM234B, SRGAP3, EPB41, MRPL33, ANTKMT, DGCR8, CRY2, VMAC,
EDF1, TTLL12, GSK3A, ING1, ZBED3, ANKRD13C-DT, GGCT, CFLAR, VSNL1, SCNM1, PIGW, TIGD5, TMEM106C, SMLR1, CYP46A1, MAP4K3, GLB1L, PPP2R2B, CEP19, TMEM14B, TEDC2, PRDM10, SEC24B, C6orf47, CCDC66,
MIOS, ZBTB2, NDUFS5, CNN3, RBBP5, CYP4F8, MXD3, RGS10, SEC14L4, TASOR, TRERF1, ZBTB40, STMN1, TRDC, NSMCE4A, EIF4G2, PACSIN2, SMIM3, MIDEAS, GOLGA4, SUMF1, ITGBL1, STYX, ANKRD23, ARL6IP1,
UBE2D2, MYPN, BRAF, PMFBP1, CTSZ, MAGI1, VEZT, OPTN, ZNF175, R3HDM1, CSTF2, TBC1D22B, FBXL9P, ILRUN, KIF3B, ELP6, PPIC, ZNF268, RNF113A, TNFAIP2, DCTN1, IFT81, CYBRD1, EIF3G, ANGPT1,
CNOT6L, UNC45B, ID3, USHBP1, ZC3H7A, CDIN1, UFL1, PTPN4, MGME1, SLC39A13, BAG1, AKIRIN1, SLC25A3, PPP1R16A, MPHOSPH6, SLC30A6, UPF3A, SLTM, TRAM1, ENDOG, COX11, TSPAN10, STING1, SNAI2, ALG2,
GPALPP1, KMT5A, UFD1, BEST1, TRIM69, AARS1, GMPS, PARD6B, PHYH, TMEM236, SPAG17, HIBCH, ARFGEF2, BDKRB1, CYP39A1, DLX4, C11orf40, STK17A, ATP5PB, KLRG1, PYGO2, SNW1, AHI1, ZNF248, TMCO6,
ADISSP, NXN, SPSB1, GNAL, UFSP1, OBSL1, CFAP54, ADGRF2P, UGT8, PPME1, ZNF629, EIF3H, DDX10, PHKA1, STK11, IL5, ABL1, POLR2M, P3H3, CMSS1, BMP2, SORL1, STK38, SLC13A3, ATG10,
PNLIP, ZSWIM5, TCEA1, RCSD1, ELP4, HNRNPUL1, BIVM, TFCP2, SLC2A4RG, SPAG9, RORC, BRI3BP, ADAM10, CYCS, KLHDC10, ABI2, ZNF239, FAM219A, SLC6A15, SRPRB, ASXL1, SPC24, TSLIG2, ARSK, TTC39C,
GABRR2, NEDD8-MDP1, SLA, GLMP, IMPDH2, AFG1L, DDA1, SGTA, C21orf91, MAP2K1, DROSHA, SFI1, SENP3-EIF4A1, PPARGC1A, STRN, KAT14, ARFIP2, FAM47E, PCYOX1L, PCM1, ZFYVE28, ZYG11A, ARHGEF40, CSDE1, EEF1A1,
ZDHHC16, PPP1R3E, GNB2, MOB3A, IGLV9-49, NUDT3, TLE4, TNKS, IPO7, ARMC7, ODR4, NMNAT3, IKBKE, STAT3, E2F7, TMED5, CNPY4, CNOT1, MRPL44, KIF18B, IZUMO4, MTOR, ZNF609, RAD21, SNX33,
ATPSCKMT, WDR43, ADAT1, THAP11, PPFIA3, USP30, ZNF655, OSBPL11, UBL5, TCF12, CCT7, CD163L1, PCYT1B, TSC22D2, IRAK4, CSE1L, EHBP1, TNFRSF1A, RAP2A, EML3, SCYL2, FRS3, ETV4, ZNF511, NME2,
CALR3, ZNF532, KDM2A, ELF2, ZBTB32, CDK11B, PHF2, PPP1R3C, TSPAN1, BTG2, TOMM6, MPIG6B, KRTAP2-4, SH3BGR, SLC17A5, USP8, PCDHA7, IGFALS, HMG20B, ZNF267, CFAP99, DNAJB4, CDK19, AQR, IL6R,
SLC30A4, CLPX, ATP6V0A1, MBNL3, ABHD11, SH2D5, RPL23A, FOXC1, ZC2HC1C, CBX3, SRSF9, PPP2R5B, RPL36, TMCC2, GSDMA, NR4A3, DIS3L2, GBP2, GPATCH3, MYO5A, MPRIP, GFI1, HIGD2B, SCAMP5, RUMY2,
VKORC1, ZSCAN22, MAP2K2, NAA20, FEM1B, GCSH, RANBP6, ZSWIM1, MED4, LONRF3, LARP7, LAMB4, SLC16A5, PSTPIP2, PMM1, DNMT3B, TMEM35B, KIF3A, CRTAP, RALGAPA2, TGFB2, PNMA1, CSPG4, SLC36A2, BMF,
RNF149, AUNIP, JOSD2, MYDGF, AURKA, DDX50, SLC17A1, LIPT2, SULT2B1, PTPN21, ASH1L, JMJD8, BRD9, PTDSS1, FKBP10, KMT5B, SASS6, TMEM82, KEAP1, APBA3, ZBTB7B, MMADHC, PLEKHA8, ORAI1, NDUFC2-KCTD14,
PTOV1, LRATD2, TIMELESS, CPPED1, CITED2, C1orf198, ACSS2, EFHB, CYP2R1, ARRDC4, DNAI1, ZBED11, RND1, CIP2A, TM4SF1, CDON, MPHOSPH8, GNG5, MED24, KIAA1191, WDR18, HINT3, EDNRA, MCEE, TFAP2C,
NRCAM, MAF1, AFG3L2, SMPD3, RABL6, WIPI1, CNTRL, ABCA7, STAMBP, SLC5A11, GLE1, FOXRED1, ATMIN, CIB1, C6orf120, OAT, USP7, VRK3, IDI1, TBC1D22A, LRRC23, SYNCRIP, C1QL4, RASAL2, CMTR1,
CENPL, NR2F1, ASTE1, DOK1, RPAP2, TMEM201, DNAJA1, SFXN5, DRC8, SART3, RNF34, RNASE4, EMC8, EHMT2, KDM1A, MED11, DBP, TIPE1, GGT7, WDR48, PJA2, MCM7, DOCK9, ELOC, PKMYT1,
TUBG1, TLNRD1, FBXW7, SPIN2A, CAGE1, PARP9, HLTF, DPY19L1, TRABD2A, VMA22, RAB5A, TTC9C, PPIP5K2, SMIM23, UMAD1, SNAPC2, EMC7, CENPM, IL22, CSNK1G2, PUDP, SLC8A2, MEGF9, SLX4IP, UCKL1,
ZNF638, LLGL2, CAMSAP2, SUGCT, PFKM, SLC25A39, CSRP2, NT5C3A, CYB5R3, NOP2, TULP3, ANO2, POLE2, SCG3, LHFPL5, PEF1, ZNF324, EVPL, MRPS17, AGAP3, LNP1, ZBTB8A, ZNF250, SCPEP1, YTHDC1,
RALGPS2, SLC25A51, SFT2D1, TJP3, IQCN, IL1B, TNFRSF10D, MEST, VRTN, NUBP2, HPS5, TBC1D32, PRPF3, TIGD6, CDC42, POLR1G, SEMA4C, MANEAL, DAG1, NBEAL2, U2AF1L4, TRIT1, SAMD4B, SLFN14, IFI6,
WASF2, RBL1, GPKOW, TARBP2, ADK, MVB12A, ZFTRAF1, KLF6, PSMD2, SARS1, RBM5, TOP1MT, FRMD6, CDK17, FBXO43, CBLN3, HMGCS1, FRMD5, ATP1B3, LUZP1, CRTC3, PPY, C14orf93, GLRX, GCC2,
DQX1, PIK3IP1, SAMTOR, KDM4B, TRIM60, ZNF503, PPT2, DEPDC1B, SF3B6, GPSM3, TMEM183A, TIMCC, PGM2L1, KIAA0319, ULK1, RAB37, LTV1, PRDM4, ENOPH1, ZNF862, MAN2C1, AMELY, FRRS1L, PDHX, RHEB,
HIF1A, FERMT3, TSEN15, CLU, PIK3R3, SMAD6, CFAP418, PARP2, SCP2, ELMO1, ZC3H12A, NCDN, ERAL1, MOCOS, RNF130, C11orf98, NAPA, THADA, CFAP97D1, SMARCA5, ARHGAP19, SEPTIN2, HPS3, ZNF136, TSLIG1,
OAZ2, NR2F6, UTP18, ERLEC1, TMT1B, ATXN2L, CEP85, IARS1, IL10RA, IL7R, IPO9, C1QC, KYAT1, HS2ST1, TAFA3, ZNF189, PRRT2, ECSIT, ZNF451, L3MBTL2, RPS4X, DOHH, RHBDD1, WASHC5, IL20,
TRIM52, CRLS1, UPF1, POLR1E, ZFP42, DISP2, DNAAF3, MARCHF5, SNIP1, SLC1A5, TRIM35, CEP95, UTRN, RNF5, IRF1, CCNL2, PTMS, PRKACB, FAM149B1, SLCO1B3, MPND, ARL8B, PHLDA1, SPDYA, MAGEH1,
KIFC3, MBOAT7, RD3L, UCHL5, COL13A1, IFI16, H2BC11, DCTN2, CCNDBP1, SEC14L5, LSM2, ASB8, TBC1D15, SLC5A3, CSGALNACT1, DNAJC12, RSRC2, DMXL1, TESMIN, YWHAZ, ZFPL1, RAP1GDS1, SURF4, GRIN2C, DLEU1,
GTF2A2, PSMC6, PLAAT3, SH3GL1, SPTBN4, RPL5, DNAJA3, TSBP1, TNFRSF21, UCP2, AMACR, UST, HSD3B7, KAT2B, PABPC1, GNL2, JMY, P4HB, SOWAHC, PDZD8, AHNAK, BET1L, RPS3, ANKRD2, DHX15,
SLC38A6, UBR7, KDM3A, ATG9B, ASPH, BCL7A, MIMS1, SMARCAD1, ERMARD, P4HA1, SLC38A9, PRSS21, HROB, BCAR3, PHB2, LRRC59, ZNF749, LPIN3, TRIM46, SNRPG, LRRC7, FAM174C, PDE6D, MAOA, CMIP,
IL24, IGKV2D-40, TOMM20L, TENT2, PRKACA, CCDC83, ILK, SLC25A35, TRAV13-2, ANKS3, DDX39A, LRRC8B, CPSF2, RAB30, GJB2, CDC42SE1, CFAP90, THTPA, CIRSR, H2AJ, WDR83, SNRPA, ARB2A, CITED4, VAPB,
RPS20, TCTA, ACTL6A, GLI1, EEF1B2, BIRC3, WDR5B, LMLN, LMCD1, NPC2, DNASE1L3, RNF121, C12orf57, RAB10, ATF7-NPFF, IRF9, PWP1, CDC23, ACOT9, STS, REXO4, IGFBP1, PHAF1, MEIS1, ASNSD1,
SLC1A4, PCOLCE2, MAPK3, ZNF687, TMX1, HDIP1, HMGN5, KRT16, MTREX, HOXC9, KIAA0825, DCDC2B, PRKCH, MRPL30, MED10, DUSP14, PHLDB2, DNAJC25-GNG10, TMEM165, ALKBH2, ELF3, CNOT12, NOXO1, SLC11A2, NAGA,
CYP4F11, PMIS2, CPT1A, BAIAP2L2, MT2A, DGCR6L, ARPC4, SLC25A1, KLC1, ZNF860, PIR, PRKAB2, MCL1, PLAA, ICMT, LSM10, ANXA3, SINHCAF, NEBL, DSE, NOP9, RPS21, CCT4, FAM227B, MAP4K1,
ZC3HC1, PGS1, TMEM134, KRTAP12-1, ACKR2, SIRT2, BOLA1, WDFY2, IFNAR1, UBE2E2, GLO1, NSD3, DRC9, SERTAD3, XPO7, PCBP1, CUTA, DDX31, PDLIM7, FTL, SMIM20, RPL19, NDUFB1, MMP7, EMSY,
ALG6, SLC6A19, KLLN, GPR157, DXO, SBNO2, TRAM2, SMC4, BCL2L2, LRRC45, PURG, KPNA2, APOBEC1, PSMG2, PRMT5, ACAD11, API5, RFX1, UACA, SLC2A2, CHCHD1, HYAL2, ZHX1, ATP6V1D, SMIM2,
STXBP4, ADAMTS3, ABCB8, H2AC21, FANCC, INIP, RSPH3, PERP, HPS1, CD72, CCDC102B, PRKAR2A, ORC1, DNAJB2, MLLT10, EPOP, AURKAIP1, KRCC1, MAD1L1, NME3, FTCD, PMEPA1, TCHP, GATAD2A, IFT56,
GRB7, FKBP2, OTULINL, ABCF3, MMUT, NREP, MYBL1, FAM43B, C1RL, NAT9, UTP6, AKAP17A, FRMD8, SCML2, MBTD1, SOST, ZNF217, BFAR, SACK1E, BAK1, ADAM9, IFNGR1, SFXN1, SHC4, TAT,
TP53I3, NUMBL, PIAS4, MRPS28, GRPEL2, GRK4, ACACB, POLE3, ZNF234, RFC3, ARPIN-AP3S2, SRC, PSMD1, IL18, EFHC1, DCAF8, KIF16B, SNAP29, ZNF598, BCCIP, PISD, HAO2, GALM, HSPB1, ZNF500,
ASB9, LRRC27, RPRD1A, MATCAP1, RGS22, ESAM, DNAJC17, CMC1, PDIA5, ZNF133, NUAK2, VPS13A, PLSCR5, IGFBP4, LMBR1L, EEF2, SLC7A2, SCIN, ENC1, RPL34, CAV1, SESN2, DIP2A, EIF3B, SLC7A5,
ZMIZ1, RIPOR1, CCNL1, SLFN13, ALDH4A1, STMN3, VDR, CD68, APOB, LMTK2, COPZ1, NLRC4, DDX18, ACSL3, GPX7, ZNF266, BCR, PARN, PRRT1, CDH15, EPHA2, CCDC196, RELT, SCRN3, HDAC6,
POLH, LONP1, NEMP1, SERTAD2, MYO9A, TRAJ16, MTHFD2, ATL2, LRP3, METTL14, CHMP4A, CEP126, SERPINB1, NOM1, USP3, FYTTD1, RHOBTB1, ARMH3, BRIP1, TSR2, TPP1, LRRC47, CD59, ANO8, P2RY1,
AHSA2P, TRAV34, ZNF236, ARHGEF10, ABCB6, RGS9, UNC119B, EXT1, SYT2, TTLL1, HPSE2, CAMK2D, ARL6IP6, COMMD9, ESRRA, MICU2, GAPVD1, ZFYVE16, PCDHGB7, F2, ANAPC16, SYNPO, WDR89, APLP2, MCFD2,
HCFC1, CSNK1A1, NMD3, IFT140, SAMD12, ZBTB38, CCDC142, WDR27, TSPAN31, TMEM231, EEIG2, EEFSEC, EIF4G1, STXBP1, UBALD2, COL5A1, SKAP2, FAM124B, IMP4, ABCB11, SPCS1, DNAJC13, COX7B, TK2, SPTAN1,
SENP3, HDAC10, BAIAP2, DENND4B, PCNX1, EMC9, ADAM17, TTC13, PAX6, SNX8, TBC1D2B, SMARCA1, BCL6, CTTNBP2NL, KLF13, MTMR8, MANBAL, SENP1, CDKL5, POLRMT, LYN, TXLNA, NANP, CBY1, NCBP2AS2,
UAP1, SSU72, STX12, CRYZ, CACNA1S, TTC9B, SMIM24, NECAP1, LRRC8D, PIM1, TOR1AIP1, FECH, CCDC51, SLC60A2, TMEM140, ATXN1L, FOXO6, RNASEL, OOSP3, VIPR1, TRIM25, RPL13A, RPS10-NUDT3, BDP1, IRF4,
MRPL13, CNNM3, C2orf76, OSTC, NOL12, HERC5, ZFAND5, APIP, SHROOM3, H4C1, MAPK1IP1L, ZNF576, MIDN, NUDT16L1, NDUFV3, CALN1, VPS35L, NONO, NSDHL, SKP1, OAZ1, GIGYF1, GPR155, SPINK13, FAM131A,
GMPR2, PEBP4, NR2C2AP, BECN1, MTMR3, SRP14, PPP2R5A, GLYCTK, SSNA1, LRRC58, RPS7, TPRG1L, OTOR, VPS4B, MRPL16, TBCE, TFB1M, ZDHHC2, ATG14, TRPV4, ROMO1, OR9A4, POP4, ZNF202, TRIM44,
PLA2G6, ALDH7A1, XPR1, SLC29A2, TPH2, SLC20A2, LIMCH1, PRPF40B, SNX17, TOMM20, LUC7L3, LOC402624, SLC41A1, MAP1LC3B, CFAP44, OSBPL7, ELAVL3, PRORP, FA2H, ZRSR2, RRP36, RAVER2, TAF8, ZNHIT1, PTPRC,
C19orf12, DEPDC7, PABIR3, RPRD1B, SELENOF, TNIP3, LPAR2, NPLOC4, TIGD1, FBXL18, IMMP1L, RIPK2, PHF19, NSUN6, CALM1, VWA5A, GCLM, TEDC1, TIMM29, RSL24D1, RETSAT, IRAK2, ATP5F1D, FHIP1B, CAPS,
LIMK2, CAMK2N2, ADSL, PRMT8, GNS, TRMT11, THAP7, LAIR1, ZNF33B, NUP50, PDE11A, RND3, CDH24, RRP1, CDCA3, NUDT15, LRSAM1, KRT80, KRTAP2-3, GYS1, SLC25A4, SIVA1, MRPL49, IER2, LRIG2,
VPS13C, RAD9A, TNPO2, VDAC2, ZNF235, ZNF783, ZFP14, FLOT1, EIF2A, CCDC9B, RNASEK, OR2T3, FOXQ1, PSMB4, ADPRS, ZNF75D, MMACHC, TUBGCP6, PEDS1, PTPN22, PRELID1, MAML1, CSMD3, C9, CFAP36,
RAB1A, UBE2C, PAPLN, CST11, PLEKHA7, FERRY3, CDS2, GPR149, CPNE1, PSRC1, NEK5, TBCA, NCEH1, FOXA1, PAOX, PIM3, BTN3A1, HSPE1-MOB4, XRN1, MYBPHL, XXYLT1, ARHGEF28, TMEM97, ECH1, SLC35F5,
ZNF721, MRPS12, RBBP4, KLF11, PCBP2, UBASH3B, LRRC8C, CCDC137, SPIRE2, CENPU, PARP10, SYVN1, ADAMTSL4, TTR, PLEC, ZFR, TAP1, TJP2, TMCO4, ACY1, RREB1, EIF4ENIF1, JMJD7, CDC26, FAM204A,
GID8, ZNF563, EIF2AK1, ITGB4, IRF2BPL, HAUS2, FDPS, ARPP21, RPL9, BCAR1, ZNF628, GIMAP8, AMER1, EIF4A1, AP3M2, ZNF551, NEUROG2, CCNB2, COG4, MED23, PRKCQ, RILPL2, AMZ2, GPCPD1, GRTP1,
SNAP47, CXCR4, CTU1, DUS2, MRPS16, LEMD3, PPP2R1B, ZBTB4, GPR83, CEP120, KIF27, IDH1, ANAPC4, PAGR1, ZNF621, NDEL1, ANKRD54, DOCK5, ARID5A, ZNF440, GGNBP2, DYNC2I1, ZNHIT2, HSDL2, LDHB,
HINT2, BLMH, KIF20B, MROH1, CREB3L3, GTF3C4, GTF2F2, AFG2B, ZNRF2, CFAP298, MPV17L2, TSC2, CCDC141, TOR3A, MTIF2, CLEC19A, ITCH, POLD3, CENPBD1P, IFT70B, RNF167, USP48, UBE2H, NFATC2, ENTPD6,
TRPM3, ISG20, CALCOCO1, FBXO15, WDR20, UBC, PGAP2, ALDH5A1, CIMIP5, LY6H, HSF2BP, CDH5, EIF4B, EFCAB14, ALG10B, ING3, SP2, TRIM11, DAXX, TMEM259, SMG1, KIAA1143, TEX22, NTHL1, LYL1,
NPTN, CTNNA2, FNDC8, LSM7, ITIH1, DAGLA, MORC3, TRAPPC1, ASPHD1, ZBTB20, DYNC2LI1, ZNF764, RBM4B, FAM120A, TM4SF4, ZNF501, EEF1D, PANK2, HUS1, TRGV8, ANKRD10, GUCD1, DAAM1, EIF2B5, TOP3A,
PGBD2, BCL2L11, ZNF384, JAML, TRMT2B, ACP6, C15orf61, EARS2, CYTH2, CDNF, HSP90AA1, PITRM1, LATS2, SLCO2B1, TMEM175, MRPS24, SLC43A2, CXADR, SCN9A, SNRPD1, SERPINA10, MBD5, CCDC73, DYNC1H1, SMC1A,
ATP2A3, TWNK, TMED4, SP110, MCM5, NFKBIB, PAAT, DHPS, PHTF2, CTSO, TAF12, CCPG1, ADAM29, OXR1, NFIC, RBSN, USP47, RIPOR3, PLCD1, DCAF4, CCSER2, TKT, IGHV3-21, UQCC6, RGS2,
PITX2, CHAC1, KATNIP, POLE, PXDN, CIT, LASP1, ZNF707, CPSF3, PDIK1L, MIS18A, SPP1, PER1, CERS5, EIF2B4, TRIM37, ZAP70, SOCS4, TUBGCP5, MAN2B1, B9D1, EGR3, INF2, POLR1A, S100A6,
ABHD1, PPP1R2, BTBD10, LY6E, GREB1, SMAD7, CASP4, TUBE1, MEAF6, MYH8, SENP7, AGT, SLC35G1, EIF3F, SKIC3, HMGCL, VNN1, TEC, TMEM184A, C3AR1, RGMB, INTS4, CTDSP1, POGK, TECTA,
POM121L2, ZNF589, EFCAB7, PRDX1, KIAA1671, APOL2, ERCC6L2, ERGIC2, PPP2R2D, HOXC10, G3BP2, VAV2, PPP1R15B, CDKN2AIP, PRMT6, PNPO, KPNA4, PSMD12, C1orf122, HBEGF, RCN2, GLS, GNA12, CA14, ZNF414,
SAMD8, VWA1, SLC26A8, RPTOR, NSD2, KIF26A, PBLD, TIGD3, KCNN1, MBD2, HSPBAP1, ANXA2R, CISD1, TOGARAM1, RITA1, ATF7, MRPL10, PIGB, COPS2, ZNF395, RPSA, FAM107B, C1QB, ZNF570, ANKS1A,
MPDZ, USP10, EHBP1L1, TMC1, PPP2R5E, SLC16A10, SEZ6L2, ZNF549, AKAP6, MPC2, SLC35B4, UBTF, INPPL1, MBIP, FEZ1, LYSMD4, CENPH, TCAIM, RPL35A, TAF6L, TRNP1, TLCD3B, LRMDA, ZNF343, ALKBH5,
BCAS3, PLGRKT, DRG1, LRCH1, MDH2, VWA5B2, AUP1, CTSA, SH3D19, CCDC59, GINS3, ZXDA, AARSD1, MACO1, WDR47, PIGO, VPS72, RUNDC1, TUT7, LMAN2L, MPDU1, SEPTIN3, IGF2BP3, AXIN2, CCDC102A,
ELF1, SULF2, ANAPC10, PI4KA, SHLD3, ZNF484, SMG5, RPS15A, NALF2, RPS11, REPS1, OSMR, E2F6, PSME3IP1, CCNA2, COG6, TOR2A, GAB2, CPS1, SQSTM1, SNUPN, BKGD, MICOS10, CLTA, TOP3B,
POLD4, DGKA, MYH7, HSPA4, DRC10, POLB, LPL, OVCA2, ST8SIA3, GPAM, MOGS, PTPRF, TEX15, STK31, MICALL1, DNAJC16, METTL26, BANP, ZNF45, ARL13B, ZNF607, GSTZ1, RIC8A, KRT25, MAPRE2,
ETV2, ARL14, STRN3, OR1F1, SEMA4G, RPS28, MRPS30, GAN, GAS2, LGR5, TRIM3, CRY1, TXK, TICAM2, CWC25, CARD19, FICD, PRMT3, CDC42EP4, COPB1, C12orf76, CREB3, IRF2, SMNDC1, FMO5,
COP1, KLHL27, THAP1, AAAS, HCFC1R1, TTC33, THAP12, RCOR3, IFT74, KAT5, PSMB5, ZNF740, SESN1, NUP153, SIT1, DCPH1, VMP1, GFRA2, DIAPH1, C3orf62, TACSTD2, SERPINA3, SIAH2, MDH1B, PALB2,
FBXW9, PSORS1C1, ARHGAP29, DNTTIP2, SLC30A9, PLSCR3, ZNF44, PIM2, CHTOP, BTK, PMPCB, MRPS15, STX5, TRAV16, ZNF416, MBD3, CHTF8, SPSB3, PRR23C, DCTN6, GRIPAP1, SOD1, NANOS3, PRRC1, PDZD7,
KRT34, SYP, APTX, IFT52, BLVRB, USP9X, FAM76B, CBR3, EIF3K, CES2, ASAH1, IER5L, ZBTB41, C21orf58, TRAV22, CKAP5, CDH8, NUP58, PRNP, SLC38A2, SIX2, BRPF1, ATP6AP2, TECPR2, LAMTOR5,
TNNI3, NDUFB10, CLCA2, OR4E1, MRPL58, AMPD3, CHCHD7, MRPL34, PLEKHA6, TRMT61A, PIGF, TMEM242, ABHD14A, PPA2, MFAP1, UPP1, CENPS, EPO, IMP3, ELOVL1, SRSF2, USP21, NOP14, CLIP1, C9orf72,
TMEM44, ARPIN, MLLT6, TRIM33, CATIP, TTBK2, CCDC159, POLR3E, PCMTD2, B4GALT7, TMEM60, GGA2, MRPL3, CDC25C, BBIP1, CDKL3, MICU3, SLC25A12, HSPBP1, RHOC, NID2, CXCR6, NUDT13, WDR73, ASTN2,
NCAPH2, PIWIL4, LNX1, ZC3H10, NACC1, ARMH1, RNF139, SMIM15, ELN, IDNK, TIMM17A, C5orf67, EVA1C, DHRS1, DMGDH, MRO, SUCLA2, SELE, TICRR, KCNA7, CCNI, SEL1L3, FAM110C, RPL35, FRA10AC1,
ACTL10, PIP4P1, RER1, LY6G6C, WWC2, TPRG1, TUBB, SMDT1, VPS11, TNFRSF10A, KRT31, DERL1, ZBED6, KATNAL1, BRMS1L, PSMD4, TMEM150B, ZNF184, MRPL48, LYPD2, PGBD4, ZNF487, SETDB2, NDOR1, EVI5L,
SPEF1, FBXO38, GDF11, PLPP7, NUCB2, ASB16, EIF2S2, RUNX1, KATNB1, UBE2S, GBA1, APEX1, DUSP7, SF3B3, RASL10A, TIMMDC1, E2F4, SLC25A42, TMEM63A, GDPGP1, TRIM7, CTNNBL1, IFI44, DONSON, MBL2,
PTPRE, PLD6, ZNF75A, NIPSNAP2, ALG3, VAMP4, ZMYM5, ORC2, SLC4A7, PPFIA1, SMCR8, ZMYND19, CEP70, TACC2, TMEM258, GNAI2, PDZRN4, DHX9, RNF7, AMOTL1, SNRPB2, S100A13, SETD6, KBTBD7, FOXL2,
REXO1, PAK6, WDR38, SKAP1, GPR19, RRM2, ARID1B, STXBP5, BRD2, CYTH1, PCID2, UTP20, KIN, SMARCC1, CCP110, GJC1, MLH3, TUBA4A, HSPA4L, CDKN2D, INTS11, YWHAH, FAM227A, TRMT2A, CATSPERD,
KDM4C, DDX28, EIF2B3, MARK2, C2orf68, FBXL12, DNAAF8, SBF2, SLC27A4, USP4, LRRC56, LRRC46, SLX4, FLNB, YWHAB, RNF214, PIK3C2G, WNK1, CNPY3, DNM2, ZNF177, GP5, BCS1L, EMILIN1, SREBF2,
SPINDOC, HJURP, INSR, FSAF1, TGFBI, STAU1, ZNRF1, NUDT7, ADGRV1, TAF2, PRPF19, TPK1, MTARC1, LACC1, POLG, TCF19, PKIB, USPL1, ATP5MGL, COX6A1, APH1B, GOSR1, RPUSD4, RSRP1, HNRNPH3,
SLC2A8, REEP3, ALKAL2, WDR44, DENND4A, PSMB1, SYNJ2BP, TSNAXIP1, SLC16A3, PHF13, NEIL3, SLC12A6, MRPL40, CCDC88A, OR52I2, PMAIP1, PPIL3, ST13, MRM1, CPNE4, SMARCD1, ABCA5, RHPN2, SPHK2, TAF15,
YDJC, ABCC5, UGT2B4, PRX, MYADM, DDX59, MANBA, PRP4K, ABCG1, LPAR5, NABP1, MYCBP2, PEX11G, GPATCH2L, CGRRF1, DTD2, ZNF276, WDR12, GGA3, DEPDC5, GOLGA2, SFN, ATOH8, ZBTB14, EFEMP2,
NDRG3, PTGER2, ID2, GMEB1, RAC1, OTULIN, PTBP3, FOXL2NB, CETN2, COQ4, CCDC87, ST20, DGKD, DPF3, RNASEK-C17orf49, KCTD11, PARP4, FOXG1, EME2, XRCC3, RNF168, PIKFYVE, SLC31A2, CC2D2B, ITPRIP,
GFER, HSPA6, SERPINB6, SDHAF3, NOG, SCAF1, SORT1, PSCA, GNL3L, AMBP, VNN3P, PRRG4, CNDP2, ADIPOR1, CYP2C18, ZCWPW2, ABCC8, MAT1A, INCENP, USH1C, CSF3, TSNAX-DISC1, FUT7, HMCES, YJU2B,
ZC3H11D, LCN12, UBE2O, NUCB1, ZNF774, PYROXD2, ITGB3BP, RNF43, VPS26C, PHF21A, MRPL35, NDUFAF4, OSCP1, CCL26, LSM4, ARV1, AVPR2, MAPK10, FHL1, MICOS13, UBE2W, CDKN3, SLC33A1, LZIC, NET1,
SLC15A4, BAHCC1, RNF138, INTS15, RBMS3, GCKR, SVIL, TSEN2, TYRP1, RHOT1, CUL4A, BBS10, OSGEP, HEPH, FGFR1OP2, KIF2B, WNT2B, CHFR, MYO1E, C18orf21, ZNF768, GTF2H4, ARID4B, CHD1L, TMEM42,
ABLIM1, NUP188, DNAJC19, MRPL14, SGK2, ZSCAN30, FGG, TRAJ5, ABCA3, BRSK1, ACVR1, KCNH7, VPS16, OMA1, NFKBID, FNIP2, CAPN2, TOB1, LMBR1, MED13, SELENOK, METTL5, HERC4, MCM3, HOMER2,
ZDHHC8, ARSB, ZSWIM8, TMEM160, NR4A2, C5orf63, ACOT8, NEURL4, ELAC2, EDN1, LRWD1, TRMT6, DDIT3, SDF2L1, SFT2D2, GAD1, SCD, SLC19A2, STARD7, GPR37L1, GCDH, TSPYL4, KAT7, CHCHD3, TULP2,
ACTR5, ATXN7L1, MOB3B, SYF2, COX15, MTPN, DAGLB, SLC4A8, NFX1, FRAT1, CD164, GJB5, NUCKS1, BRAT1, LTAP1, SLC25A37, ARSA, EPRS1, RFC2, ANXA9, CTBP2, RANBP3, FHIP1A, CCDC6, NDUFC1,
ULK4, OTUD7B, DNAJB1, SLFN12, PPP4C, INHBE, FAM168A, TXNRD1, TMEM69, TOMM70, ZBED8L, BIRC2, FAM181A, ZNHIT6, LTA4H, CCDC7, RAB8B, TMX4, H2AC25, TEX50, MTG2, OGG1, NOXA1, IRS2, ABCD4
